GO term: vesicle
Species: Mus musculus
Database: Gene Ontology annotations
Description: Any small, fluid-filled, spherical organelle enclosed by membrane.
Identifier: GO:0031982
Parent terms: is a membrane-bounded organelle
Child terms with annotated genes: vesicle membrane (1068); vesicle lumen (28); intracellular vesicle (2330); extracellular vesicle (135)
Aspect: cellular component
Further genes annotated only to more specific terms: 2304
Evidence codes: EXP inferred from experiment; IBA biological aspect of ancestor; IDA direct assay; IEA electronic annotation; IMP mutant phenotype; ISO sequence orthology; ISS sequence or structural similarity

Genes annotated directly (57):
- A3galt2 (alpha 1,3-galactosyltransferase 2): is active in, IBA | located in, ISS; ISO
- Abcc2 (ATP-binding cassette, sub-family C member 2): is active in, IDA PMID:20060011; IMP PMID:20060011
- Ahnak (AHNAK nucleoprotein): located in, IEA; ISO; ISS (part of myoblast) PMID:21940993
- Ano5 (anoctamin 5): located in, IDA (part of myoblast) PMID:17418107
- Anxa7 (annexin A7): located in, IDA (part of erythrocyte) PMID:12925238
- Bin1 (bridging integrator 1): located in, IDA PMID:32552912
- Cacfd1 (calcium channel flower domain containing 1): is active in, IDA PMID:39694922 | located in, EXP PMID:29288152; IEA
- Calm2 (calmodulin 2): located in, IDA PMID:33199372
- Cask (calcium/calmodulin dependent serine protein kinase): located in, IDA (part of hippocampal pyramidal neuron) PMID:19036990
- Cd2ap (CD2-associated protein): is active in, IDA PMID:15956777; IDA PMID:26546360; IBA | located in, IDA PMID:32552912
- Cend1 (cell cycle exit and neuronal differentiation 1): colocalizes with, IEA; ISO
- Clstn1 (calsyntenin 1): located in, EXP PMID:17332754; IEA
- Comt (catechol-O-methyltransferase): is active in, IDA PMID:24591155
- Coro1c (coronin, actin binding protein 1C): colocalizes with, IEA; ISO
- Cst3 (cystatin C): is active in, IBA | located in, ISO; IEA
- Cyb561d2 (cytochrome b-561 domain containing 2): located in, IDA PMID:17938141
- Cyth2 (cytohesin 2): is active in, IDA PMID:30151872
- Dpp7 (dipeptidylpeptidase 7): is active in, IBA | located in, ISO | part of, IEA
- Gak (cyclin G associated kinase): is active in, IBA | located in, ISS (part of cerebral cortex neuron); ISO
- Ggt1 (gamma-glutamyltransferase 1): located in, IDA PMID:23863468
- Gigyf2 (GRB10 interacting GYF protein 2): is active in, IBA | located in, IDA (part of brain) PMID:20670374
- Grn (granulin): located in, IDA PMID:28453791
- H1f1 (H1.1 linker histone, cluster member): located in, IDA (part of macrophage; part of liver) PMID:9664069
- Ibsp (integrin binding sialoprotein): located in, ISS; ISO
- Il1b (interleukin 1 beta): located in, IDA (part of astrocyte) PMID:15905573
- Il1rn (interleukin 1 receptor antagonist): located in, IDA PMID:15240711
- Lamp1 (lysosomal-associated membrane protein 1): located in, IDA (part of fibroblast) PMID:10787428
- Myo5a (myosin VA): colocalizes with, ISO
- Nod2 (nucleotide-binding oligomerization domain containing 2): located in, ISS; ISO
- Npc1 (NPC intracellular cholesterol transporter 1): located in, IDA (part of fibroblast) PMID:10787428
- Nrxn1 (neurexin I): located in, IDA (part of hippocampal pyramidal neuron; part of neuronal cell body) PMID:19036990
- Pacrg (PARK2 co-regulated): is active in, IBA | located in, IDA PMID:14532270; IEA; ISO
- Picalm (phosphatidylinositol binding clathrin assembly protein): located in, IDA (part of cytosol) PMID:22539346; IEA
- Pik3c2a (phosphatidylinositol-4-phosphate 3-kinase catalytic subunit type 2 alpha): located in, ISS; ISO
- Pla2g4f (phospholipase A2, group IVF): is active in, IBA | located in, IDA (part of fibroblast) PMID:17293613
- Prkcz (protein kinase C, zeta): located in, IDA PMID:17313651; IEA; ISO
- Prrt2 (proline-rich transmembrane protein 2): located in, IDA PMID:29056747
- Rab29 (RAB29, member RAS oncogene family): located in, IDA (part of neuron) PMID:24510904; IEA
- Rabgef1 (RAB guanine nucleotide exchange factor (GEF) 1): located in, IDA (part of mast cell; part of bone marrow) PMID:17341663; IEA
- Rims1 (regulating synaptic membrane exocytosis 1): located in, IDA (part of hippocampal pyramidal neuron) PMID:19036990
- Septin7 (septin 7): is active in, IDA PMID:22809625
- Slc1a1 (solute carrier family 1 (neuronal/epithelial high affinity glutamate transporter, system Xag), member 1): located in, IDA PMID:19364521
- Slc1a2 (solute carrier family 1 (glial high affinity glutamate transporter), member 2): located in, IDA PMID:19364521
- Slc24a4 (solute carrier family 24 (sodium/potassium/calcium exchanger), member 4): located in, IDA PMID:33199372
- Slc26a6 (solute carrier family 26, member 6): located in, IDA PMID:11842009
- Slc2a1 (solute carrier family 2 (facilitated glucose transporter), member 1): located in, IDA (part of oocyte) PMID:11259273
- Slc34a1 (solute carrier family 34 (sodium phosphate), member 1): is active in, IBA | located in, IDA PMID:23863468
- Slc9a3 (solute carrier family 9 (sodium/hydrogen exchanger), member 3): located in, IDA PMID:23863468
- Snap25 (synaptosomal-associated protein 25): colocalizes with, IEA; ISO
- Sprn (shadow of prion protein): located in, IDA PMID:23360978
- Sri (sorcin): located in, IDA (part of erythrocyte) PMID:12925238
- Sybu (syntabulin (syntaxin-interacting)): colocalizes with, IEA; ISO | located in, ISO; IEA
- Syt11 (synaptotagmin XI): located in, IDA PMID:30808661; ISO
- Syt4 (synaptotagmin IV): located in, IDA (part of layer of neocortex) PMID:12135783; IDA (part of hippocampal neuron) PMID:19448629
- Syt8 (synaptotagmin VIII): located in, IDA PMID:16386321
- Trappc4 (trafficking protein particle complex 4): located in, EXP PMID:11018053; IEA
- Vamp2 (vesicle-associated membrane protein 2): located in, IDA PMID:17313651; ISO

Genes annotated directly: located in, ISO (39):
- Ace (angiotensin I converting enzyme)
- Akt2 (Akt serine/threonine kinase 2)
- Anxa2 (annexin A2)
- Bglap (bone gamma carboxyglutamate protein)
- Bglap2 (bone gamma-carboxyglutamate protein 2)
- Bglap3 (bone gamma-carboxyglutamate protein 3)
- Bmp2 (bone morphogenetic protein 2)
- Bmp3 (bone morphogenetic protein 3)
- Bmp4 (bone morphogenetic protein 4)
- Chmp4b (charged multivesicular body protein 4B)
- Clec16a (C-type lectin domain family 16, member A)
- Crhr1 (corticotropin releasing hormone receptor 1)
- Ece1 (endothelin converting enzyme 1)
- Gh (growth hormone)
- Gprc5a (G protein-coupled receptor, family C, group 5, member A)
- Ifngr1 (interferon gamma receptor 1)
- Kcnc2 (potassium voltage gated channel, Shaw-related subfamily, member 2)
- Klc1 (kinesin light chain 1)
- Lamp3 (lysosomal-associated membrane protein 3)
- Lnpep (leucyl/cystinyl aminopeptidase)
- Mapk8 (mitogen-activated protein kinase 8)
- Ocm (oncomodulin)
- Pld1 (phospholipase D1)
- Rab34 (RAB34, member RAS oncogene family)
- Ryr1 (ryanodine receptor 1, skeletal muscle)
- Sis (sucrase isomaltase)
- Slc12a3 (solute carrier family 12, member 3)
- Slc47a1 (solute carrier family 47, member 1)
- Snx1 (sorting nexin 1)
- Sparc (secreted acidic cysteine rich glycoprotein)
- Spp1 (secreted phosphoprotein 1)
- Stmn2 (stathmin-like 2)
- Stx7 (syntaxin 7)
- Tbc1d4 (TBC1 domain family, member 4)
- Tspan4 (tetraspanin 4)
- Vamp8 (vesicle-associated membrane protein 8)
- Vegfa (vascular endothelial growth factor A)
- Vti1b (vesicle transport through interaction with t-SNAREs 1B)
- Ywhag (tyrosine 3-monooxygenase/tryptophan 5-monooxygenase activation protein, gamma polypeptide)

Genes annotated directly: located in, IEA (6):
Rab32 Cd63 Sod3 Uevld Tsg101 Stx6

Genes annotated directly: located in, ISS; IEA; ISO (19):
Als2, Has2, Vps26a, Cracr2a, Arhgef2, Camp, Pkd1, Dctn2, Epcip, Pkd2, Kif5b, Ripk2, Trappc14, Dync1i1, Kcne3, Dync1i2, Wdr54, Rab3ip, Wdfy2

Genes annotated directly: located in, ISO; IEA (15):
- Bmp1 (bone morphogenetic protein 1)
- Bmp5 (bone morphogenetic protein 5)
- Bmp6 (bone morphogenetic protein 6)
- Bmp7 (bone morphogenetic protein 7)
- Cav3 (caveolin 3)
- F7 (coagulation factor VII)
- Lim2 (lens intrinsic membrane protein 2)
- Lrpap1 (low density lipoprotein receptor-related protein associated protein 1)
- Mttp (microsomal triglyceride transfer protein)
- Npff (neuropeptide FF-amide peptide precursor)
- Oprd1 (opioid receptor, delta 1)
- Pafah1b1 (platelet-activating factor acetylhydrolase, isoform 1b, subunit 1)
- Pf4 (platelet factor 4)
- Pln (phospholamban)
- Slc2a4 (solute carrier family 2 (facilitated glucose transporter), member 4)

Genes annotated directly: located in, IEA; ISO (26):
Akt1 Appl2 Atp13a2 Cd81 Flot2 Kcnn4 Kif9 Lgr6 Lzts2 Mvb12a Mvb12b Rab11a Rab38 Rab39b Rab3b Rab3c Rab4a Rhoa Rin3 Slc30a7 Stx12 Stx5a Stx8 Trf Tspan1
Vapa

Genes annotated directly: is active in, IBA (12):
- Abo (ABO, alpha 1-3-N-acetylgalactosaminyltransferase and alpha 1-3-galactosyltransferase)
- Acrv1 (acrosomal vesicle protein 1)
- Cst5 (cystatin D)
- Dnajc6 (DnaJ heat shock protein family (Hsp40) member C6)
- Gbgt1 (globoside alpha-1,3-N-acetylgalactosaminyltransferase 1)
- Ggta1 (glycoprotein galactosyltransferase alpha 1, 3)
- Glt6d1 (glycosyltransferase 6 domain containing 1)
- Glt6d2 (glycosyltransferase 6 domain containing 2)
- Gltd3 (glycosyltransferase 6 domain containing 3)
- Slc34a2 (solute carrier family 34 (sodium phosphate), member 2)
- Slc34a3 (solute carrier family 34 (sodium phosphate), member 3)
- Ykt6 (YKT6 v-SNARE homolog (S. cerevisiae))
